small basiconic sensillum of antennal segment 3
Drosophila melanogaster, Alliance of Genome Resources curated wild-type expression

Small olfactory basiconic sensillum of antennal segment 3, measuring around 9 micrometers in length and around 1.7 micrometers in width at the base, with slight tapering towards the tip (Shanbhag et al., 1999). The surface of the sensillum is perforated by longitudinal rows of pores, connecting to a lymph space innervated by 2 branched olfactory receptor neuron dendrites (Shanbhag et al., 1999).

Identifier: FBbt:00004176
Synonyms: short sensillum basiconicum; small sensillum basiconicum of antennal segment 3
Parent terms: is a basiconic sensillum of antennal segment 3; is a olfactory sensory organ
Child terms with annotated genes: antennal basiconic sensillum ab8 (2); antennal basiconic sensillum ab10 (4); antennal basiconic sensillum ab9 (3); antennal basiconic sensillum ab7 (6); antennal basiconic sensillum ab5 (4); antennal basiconic sensillum ab6 (3)

Genes expressed here (1):
- Obp28a (Odorant-binding protein 28a): (adult stage, immunohistochemistry) PMID:11754509

Further genes annotated to more specific terms (13):
Obp19a, Obp83a, Obp83b, Or43b, Or47a, Or49a, Or49b, Or67a, Or67b, Or67c, Or69a, Or82a, Or98a
